Diacylglycerol O-acyltransferase 2 (DGAT2)
Therapeutic Target Database, successful target

Gene: DGAT2
Synonyms: UNQ738/PRO1433; HMFN1045; Diglyceride acyltransferase 2
Class: Acyltransferase
EC number: EC 2.3.1.20
Function: Required for synthesis and storage of intracellular triglycerides. Probably plays a central role in cytosolic lipid accumulation. In liver, is primarily responsible for incorporating endogenously synthesized fatty acids into triglycerides. Functions also as an acyl-CoA retinol acyltransferase (ARAT). Essential acyltransferase that catalyzes the terminal and only committed step in triacylglycerol synthesis by using diacylglycerol and fatty acyl CoA as substrates.

Drugs by highest clinical status
Approved: Vitamin B3 (inhibitor)
Phase 2: PF-06865571; ARI-3037MO (inhibitor)
Phase 1: PF-06427878 (inhibitor)
Patented: PMID25470667-Compound-roselipins (inhibitor); PMID25470667-Compound-Figure4-1A (inhibitor)
